FliA iModulon
Escherichia coli K-12 MG1655, iModulonDB, dataset precise815

Regulator: FliA
Category: Motility
Overlap with the known regulon: precision 47%, recall 60%
Method: independent component analysis of an RNA expression compendium
Expression variance explained: 3.19%

Member genes:
- ykfB (b0250): CP4-6 prophage; protein YkfB
- flgN (b1070): flagellar biosynthesis protein FlgN [Cell motility]
- flgM (b1071): anti-sigma factor for FliA (sigma(28)) [Cell motility]
- flgK (b1082): flagellar hook-filament junction protein 1 [Cell motility]
- flgL (b1083): flagellar hook-filament junction protein 2 [Cell motility]
- ycgR (b1194): flagellar brake protein YcgR [Cell wall/membrane/envelope biogenesis]
- trg (b1421): methyl-accepting chemotaxis protein Trg [Cell motility]
- flxA (b1566): Qin prophage; protein FlxA
- ves (b1742): HutD family protein Ves [Function unknown]
- ynjH (b1760): DUF1496 domain-containing protein YnjH [Function unknown]
- cheZ (b1881): chemotaxis protein CheZ [Translation, ribosomal structure and biogenesis]
- cheY (b1882): chemotaxis protein CheY [Transcription]
- cheB (b1883): protein-glutamate methylesterase/protein glutamine deamidase [Cell motility]
- cheR (b1884): chemotaxis protein methyltransferase [Translation, ribosomal structure and biogenesis]
- tap (b1885): methyl-accepting chemotaxis protein Tap [Cell motility]
- tar (b1886): methyl-accepting chemotaxis protein Tar [Cell motility]
- cheW (b1887): chemotaxis protein CheW [Cell motility]
- cheA (b1888): chemotaxis protein CheA [Cell motility]
- motB (b1889): motility protein B [Cell motility]
- motA (b1890): motility protein A [Cell motility]
- fliA (b1922): RNA polymerase, sigma 28 (sigma F) factor [Transcription]
- fliC (b1923): flagellar filament structural protein [Cell motility]
- fliD (b1924): flagellar filament capping protein [Cell motility]
- fliS (b1925): flagellar biosynthesis protein FliS [Cell motility]
- fliT (b1926): flagellar biosynthesis protein FliT [Transcription]
- aer (b3072): aerotaxis sensor receptor, flavoprotein [Signal transduction mechanisms]
- yhjG (b3524): AsmA family protein YhjG [Cell wall/membrane/envelope biogenesis]
- pdeH (b3525): c-di-GMP phosphodiesterase PdeH [Signal transduction mechanisms]
- uhpT (b3666): hexose-6-phosphate:phosphate antiporter [Inorganic ion transport and metabolism]
- crfC (b4109): clamp-binding sister replication fork colocalization protein [Function unknown]
- yjcZ (b4110): uncharacterized protein YjcZ [Function unknown]
- tsr (b4355): methyl-accepting chemotaxis protein Tsr [Cell motility]
